Red blood cell (erythrocyte), Undefined
Mus musculus, CellMarker 2.0

Cell Ontology: CL:0000232
Papers: Single-Cell Transcriptome Atlas of Murine Endothelial Cells. Cell 2020 (PMID 32059779)
Tissue: Undefined
Condition: normal

Marker genes (8):
- Cd24a (CD24a antigen): company (PMID )
- Hba-a1 (hemoglobin alpha, adult chain 1): experiment (PMID 32059779)
- Hba-a2 (hemoglobin alpha, adult chain 2): experiment (PMID 32059779)
- Hbb-bs (hemoglobin, beta adult s chain): experiment (PMID 32059779)
- Itgav (integrin alpha V): reported as CD51; company (PMID )
- Itgb3 (integrin beta 3): reported as CD61; company (PMID )
- Ly76 (lymphocyte antigen 76): company (PMID )
- Ptprc (protein tyrosine phosphatase receptor type C): company (PMID )
